Organism: Homo sapiens
Source: ChEA3 tissue library, fibroblast
Content: genes co-expressed with the factor in samples of this tissue

Co-expressed genes (300):
DDX17, CNOT1, GTF2IP4, CHD4, CHD8, NSD1, PBX2, KDM1A, TOP2B, GTF3C1, PLCG1, TCF20, ACIN1, HUWE1, CSDE1, MTOR, XPO7, USP9X, PRPF8, ACACA, SPTAN1, LDB1, DENND11, EEF2, TRRAP,
CTNND1, LLGL1, LRBA, BTAF1, HTT, SRRM2, BLTP2, COPG2, AFDN, CAPRIN1, EP300, UBR5, ADAR, HSD17B4, UBFD1, PIP5K1A, MLEC, GLYR1, ICE1, KDM5C, HNRNPK, AP2B1, UBE4B, NUP153, RBM12,
TBC1D16, NUP205, ZMYM3, SMG5, HNRNPU, NUFIP2, FBXL19, WDR82, SMARCD1, YWHAG, PIP4K2B, GCN1, ZFYVE9, RCC2, ARHGEF11, MEX3C, DHX9, G3BP2, BCL9, ANP32A, RAD23B, ANAPC1, PTPRS, ECPAS, SMARCA5,
FBXW11, DIDO1, FNBP1L, APP, PRRC2A, SND1, SCRN1, PANK3, USP24, CDC42BPB, UGGT1, EIF4H, TEAD2, EPB41L2, DDB1, MED12, MYH10, NOMO1, STRN, TASOR2, PUM1, CMTR1, CDK12, XPO1, CRKL,
CBX1, BCR, CHD6, NEURL4, ILF3, SNRNP200, NONO, CMTM4, POLR1A, UNC13B, HNRNPL, MEX3A, UBE2H, ZNF664, GNAS, ZNF609, NR2C2, LPCAT1, SMARCC1, ATRN, PRKDC, RALGAPB, EIF4B, UBR4, ATP2A2,
NEO1, CKAP5, FAT1, KDM4A, TRIP12, ZC3H7B, AFF4, OCRL, EHMT2, SUGP2, ATXN7L3, MTA1, MED14, PIK3C2A, CTNNA1, KDM5B, DLG4, EPB41L5, GPR107, MEGF8, CLASP1, LRIG1, CASC3, DDX39B, UNC119B,
URB1, DCAF8, MTA2, ZNF512B, ZNF532, ANKRD17, GOLGA2P7, MAML1, EXOC7, EIF4EBP2, MCM3AP, AP1G1, UBA1, DYNC1H1, NOP9, TRIM28, ALMS1, SNRNP70, SMO, TNKS, CLTC, SREBF2, WDR6, GANAB, PLCH1,
ABL1, LRPPRC, SETD5, DPYSL3, ROBO1, STAG3, USP19, AMER1, DAG1, SYNGAP1, NUMA1, SLC35E2B, DDX6, PRRC2B, SF3B3, GALNT2, CPSF7, EPB41, MAPK8IP3, ARVCF, NCKAP1, TNPO1, BAG6, DMXL1, C15orf62,
NACC1, RANBP2, TRAPPC10, GRAMD4, EPHB4, ADGRL2, GSK3B, TNKS2, HIRA, ZDHHC20, ALDH18A1, UBXN7, DDX23, SENP3, CCAR2, ADD1, NUCKS1, TNRC6A, EIF4G1, IGF2BP3, INPP4A, FAM168A, TAOK2, DIP2B, NBEAL2,
WNK1, CLSTN1, KSR1, PLXNB1, HERC2, RCOR2, PRKCI, MED13, PEX5, ABCC5, ARFGEF1, TCF3, SCAP, BAHD1, ZBTB12, SUPT6H, FAM169A, DOCK1, CACHD1, ZNF646, UBTF, STRN4, TMEM63B, AKAP8L, SLC25A29,
XKR7, INTS1, KDM6A, LIN28B, SMCR8, NUP98, RBM12B, CELF1, MFN2, UBAP2L, LRP6, UPF1, LSM14B, RP11-667M19.9, TOMM20, SEC16A, DAPK1, HNRNPUL1, STAT5B, CELSR3, GBF1, FAM131B, GGA2, ATF7IP, PARD3,
MPDZ, MIB1, COPA, TJP1, ITM2C, TRIO, HIP1, MBTD1, HK1, DDR1, ARHGAP35, ERBB2, EXOC6B, DGCR2, SETDB1, WDFY3, SNX19, HCFC1, UBE3C, MARCKSL1, SMARCA4, KIF1B, ZNF687, SMCHD1, DUSP16

Transcription factor: GTF2I (general transcription factor IIi)
